Phenotype: epibranchial ganglion
Organism: Danio rerio
Source: ZFIN single-gene phenotypes, by affected structure or process
Aspect: zebrafish anatomy
Cranial ganglion which develops from an epibranchial placode.
Identifier: ZFA:0001555
Synonyms: epibranchial ganglia
Parent terms: is a anatomical entity; is a cranial ganglion
Child terms with annotated genes: facial ganglion (10); glossopharyngeal ganglion (9); vagal ganglion (19)

Genes whose perturbation gives this phenotype (8):
- arl6ip1 (ARL6 interacting reticulophagy regulator 1): (neuron decreased amount) AB + MO1-arl6ip1 + MO4-tp53 ZDB-PUB-120326-14; (neuron decreased amount) AB + MO1-arl6ip1 ZDB-PUB-120326-14
- cad (carbamoyl-phosphate synthetase 2, aspartate transcarbamylase, and dihydroorotase): (axon morphology) cad<sl23/sl23>; sl1Tg ZDB-PUB-140113-22; (axon development process quality) cad<sl23/sl23>; sl1Tg ZDB-PUB-140113-22
- cyp26b1 (cytochrome P450 family 26 subfamily B member 1): (neuron decreased amount) rw0Tg + MO3-cyp26b1 ZDB-PUB-070711-40; (disorganized) rw0Tg + MO3-cyp26b1 ZDB-PUB-070711-40
- fgf24 (fibroblast growth factor 24): (decreased amount) AB + MO2-fgf24 + MO4-tp53 ZDB-PUB-110119-6
- p2rx3a (purinergic receptor P2X, ligand-gated ion channel, 3a): (malformed) sl1Tg + MO1-p2rx3a ZDB-PUB-090622-4
- ptpn11a (protein tyrosine phosphatase non-receptor type 11a): (decreased amount) WT + MO4-ptpn11a ZDB-PUB-100525-19; (decreased amount) WT + MO3-ptpn11a ZDB-PUB-100525-19
- sox3 (SRY-box transcription factor 3): (decreased amount) AB + MO3-sox3 ZDB-PUB-110119-6
- tbx1 (T-box transcription factor 1): (increased size) tbx1<tm208/tm208> ZDB-PUB-050810-2; (fused with epibranchial ganglion) tbx1<tm208/tm208> ZDB-PUB-050810-2

Further genes annotated to more specific terms (20):
sox2, cdh6, sox32, agrn, mecp2, epb41l5, foxi1, chd7, gli1, disc1, foxd3, phox2bb, prdm1a, psmc6, pgk1, pals1a, meis3, rras, psmb1, sox10
